Organism: Homo sapiens
Source: Enrichr library PFOCR Pathways 2023
Set type: genes read from a pathway figure of a published paper
Resource: https://pfocr.wikipathways.org/

Genes (12):
- CD28 (CD28 molecule)
- CD40 (CD40 molecule)
- FAS (Fas cell surface death receptor)
- FOXO1 (forkhead box O1)
- FOXP3 (forkhead box P3)
- HIF1A (hypoxia inducible factor 1 subunit alpha)
- IL21 (interleukin 21)
- IL7 (interleukin 7)
- IL9 (interleukin 9)
- MAK (male germ cell associated kinase)
- MTOR (mechanistic target of rapamycin kinase)
- STAT6 (signal transducer and activator of transcription 6)

Gene set: PMC7943311 F6
Study: PMC7943311
